Organism: Caenorhabditis elegans
Source: Gene Ontology annotations
Aspect: biological process
Evidence codes: IMP mutant phenotype

Genes annotated directly (2):
- act-5 (Actin): involved in, IMP PMID:15177034
- erm-1 (Moesin/ezrin/radixin homolog 1): involved in, IMP PMID:15177034

GO term: tube formation
Creation of the central hole of a tube in an anatomical structure through which gases and/or liquids flow.
Identifier: GO:0035148
Synonyms: tube lumen formation
Parent terms: is a anatomical structure formation involved in morphogenesis; part of tube morphogenesis
